Set: GOMF_EXCITATORY_EXTRACELLULAR_LIGAND_GATED_MONOATOMIC_ION_CHANNEL_ACTIVITY
Species: Homo sapiens
Database: MSigDB 2026.2.Hs, GO molecular function
Description: excitatory extracellular ligand-gated monoatomic ion channel activity
Exact source: GO:0005231

Members (32):
CHRFAM7A, CHRNA1, CHRNA10, CHRNA2, CHRNA3, CHRNA4, CHRNA5, CHRNA6, CHRNA7, CHRNA9, CHRNB1, CHRNB2, CHRNB3, CHRNB4, CHRND, CHRNE, CHRNG, GLRA1, GLRA2, GLRA3, GLRB, GRIK2, P2RX1, P2RX2, P2RX3,
P2RX4, P2RX5, P2RX6, P2RX7, SLC17A7, SLC1A7, TRPV1
